# FGFR3

Organism: Homo sapiens
Source: miEAA, miRTarBase mature

microRNAs (10):
hsa-miR-100-5p hsa-miR-152-3p hsa-miR-24-3p hsa-miR-26b-5p hsa-miR-425-5p hsa-miR-4764-5p hsa-miR-6796-3p hsa-miR-8064 hsa-miR-8485 hsa-miR-99a-5p
